# plasmanylethanolamine desaturase activity

Organism: Bos taurus
Source: Gene Ontology annotations
Aspect: molecular function
Evidence codes: IBA biological aspect of ancestor; IEA electronic annotation; ISS sequence or structural similarity

Catalysis of the reaction:1-(1,2-saturated alkyl)-2-acyl-sn-glycero-3-phosphoethanolamine + 2 Fe(II)-[cytochrome b5] + 2 H+ + O2 = 1-O-(1Z-alkenyl)-2-acyl-sn-glycero-3-phosphoethanolamine + 2 Fe(III)-[cytochrome b5] + 2 H2O.

Genes annotated directly (1):
- PEDS1 (plasmanylethanolamine desaturase 1): enables, IEA; ISS; IBA

Identifier: GO:0050207
Synonyms: plasmenylethanolamine desaturase activity
Parent terms: is a oxidoreductase activity, acting on paired donors, with oxidation of a pair of donors resulting in the reduction of molecular oxygen to two molecules of water
